neuroblast migration
Caenorhabditis elegans, Gene Ontology annotations

The orderly movement of a neuroblast from one site to another, often during the development of a multicellular organism or multicellular structure. A neuroblast is any cell that will divide and give rise to a neuron.

Identifier: GO:0097402
Parent terms: is a cell migration
Aspect: biological process
Evidence codes: IEA electronic annotation; IGI genetic interaction; IMP mutant phenotype

Genes annotated directly (12):
- cwn-1 (Protein Wnt-1): involved in, IGI with mom-5 (results in movement of QR; happens during nematode larval development) PMID:18622031; IGI with egl-20 (results in movement of QR; happens during nematode larval development) PMID:18622031; IGI with egl-20, mab-5, cwn-2 (results in movement of QL; happens during nematode larval development) PMID:18622031; IGI with egl-20, cwn-2 (results in movement of QR; happens during nematode larval development) PMID:18622031; 7 more
- mom-5 (Protein mom-5): involved in, IGI with cfz-2, cfz-2, lin-17, mig-1 (results in movement of QR; happens during nematode larval development) PMID:18622031; IGI with lin-17 (results in movement of QL; happens during nematode larval development) PMID:18622031; IGI with lin-17, mig-1 (results in movement of QL; happens during nematode larval development) PMID:18622031; IGI with lin-17, mig-1, cfz-2 (results in movement of QL; happens during nematode larval development) PMID:18622031; 3 more
- cam-1 (Tyrosine-protein kinase receptor cam-1): involved in, IMP (results in movement of QR; happens during nematode larval development) PMID:18622031
- mom-2 (Protein mom-2): involved in, IGI with egl-20, cwn-1, cwn-2, lin-44 (results in movement of QL; happens during nematode larval development) PMID:18622031; IGI with cwn-1 (results in movement of QR; happens during nematode larval development) PMID:18622031
- mab-5 (Homeobox protein mab-5): involved in, IGI with egl-20, cwn-1, cwn-2 (results in movement of QL; happens during nematode larval development) PMID:18622031
- lin-44 (Abnormal cell lineage protein 44): involved in, IGI with egl-20 (results in movement of QR; happens during nematode larval development) PMID:18622031; IGI with egl-20 (results in movement of QL; happens during nematode larval development) PMID:18622031; IGI with egl-20, cwn-1, cwn-2, mom-2 (results in movement of QL; happens during nematode larval development) PMID:18622031; IGI with egl-20, cwn-2 (results in movement of QL; happens during nematode larval development) PMID:18622031; 2 more
- cwn-2 (Protein Wnt-2): involved in, IGI with egl-20 (results in movement of QR; happens during nematode larval development) PMID:18622031; IGI with egl-20, mab-5, cwn-1 (results in movement of QL; happens during nematode larval development) PMID:18622031; IGI with egl-20, cwn-1 (results in movement of QR; happens during nematode larval development) PMID:18622031; IGI with egl-20, cwn-1 (results in movement of QL; happens during nematode larval development) PMID:18622031; 4 more
- cfz-2 (Frizzled-2): involved in, IGI with mom-5 (results in movement of QR; happens during nematode larval development) PMID:18622031; IGI with lin-17, mom-5, mig-1 (results in movement of QR; happens during nematode larval development) PMID:18622031; IGI with lin-17, mom-5, mig-1 (results in movement of QL; happens during nematode larval development) PMID:18622031; IGI with lin-17, mig-1 (results in movement of QL; happens during nematode larval development) PMID:18622031; 1 more
- cdh-4 (Cadherin-4): involved in, IMP PMID:24954154
- mig-21 (Abnormal cell migration protein 21): involved in, IGI with unc-40 (occurs in QL) PMID:23051647; IMP (occurs in AQR; occurs in PQR) PMID:23051647
- egl-20 (Protein Wnt): involved in, IGI with mab-5, cwn-1, cwn-2 (results in movement of QL; happens during nematode larval development) PMID:18622031; IGI with cwn-1 (results in movement of QR; happens during nematode larval development) PMID:18622031; IGI with cwn-1, cwn-2 (results in movement of QR; happens during nematode larval development) PMID:18622031; IGI with cwn-1, cwn-2 (results in movement of QL; happens during nematode larval development) PMID:18622031; 6 more
- unc-40 (Netrin receptor unc-40): involved in, IGI with mig-21 (occurs in QL) PMID:23051647; IMP (occurs in QL; occurs in QR) PMID:23051647
